abnormal synaptic dopamine release
Mus musculus, Mouse Genome Informatics, Mammalian Phenotype annotations of single-gene genotypes

aberrant secretion across synapses of the catecholamine neurotransmitter and neurohormone, derived from tyrosine and the precursor to norepinephrine and epinephrine; functions as a neurotransmitter in the brain and as a hormone to inhibit the release of prolactin from the anterior lobe of the pituitary

Identifier: MP:0010149
Parent terms: is a abnormal neurotransmitter secretion

Genes whose perturbation gives this phenotype (9):
- Ap3d1 (adaptor-related protein complex 3, delta 1 subunit): Ap3d1<mh>/Ap3d1<mh> PMID:20664521
- Cbarp (calcium channel, voltage-dependent, beta subunit associated regulatory protein): Cbarp<em1Dsb>/Cbarp<em1Dsb> PMID:30673609
- Chrm5 (cholinergic receptor, muscarinic 5): Chrm5<tm1Jabe>/Chrm5<tm1Jabe> PMID:20664521; Chrm5<tm1Jwe>/Chrm5<tm1Jwe> PMID:20664521
- Chrna4 (cholinergic receptor, nicotinic, alpha polypeptide 4): Chrna4<tm1.2Tmcg>/Chrna4<tm1.2Tmcg> PMID:21795541
- Drg2 (developmentally regulated GTP binding protein 2): Drg2<tm1Jgwp>/Drg2<tm1Jgwp> PMID:26582392
- Lrrk2 (leucine-rich repeat kinase 2): Lrrk2<tm1.1Hlme>/Lrrk2<tm1.1Hlme> PMID:25836420; Lrrk2<tm1.1Hlme>/Lrrk2<+> PMID:25836420
- Oprk1 (opioid receptor, kappa 1): Oprk1<tm1Jep>/Oprk1<tm1Jep> PMID:26377476
- Slc25a12 (solute carrier family 25 (mitochondrial carrier, Aralar), member 12): Slc25a12<Gt(OST123999)Lex>/Slc25a12<Gt(OST123999)Lex> PMID:23216354
- Slc6a3 (solute carrier family 6 (neurotransmitter transporter, dopamine), member 3): Slc6a3<tm1Hhg>/Slc6a3<tm1Hhg> PMID:16754872; Slc6a3<tm1Rbl>/Slc6a3<tm1Rbl> PMID:25331903
